Organism: Homo sapiens
Source: ChEA3 tissue library, muscle
Content: genes co-expressed with the factor in samples of this tissue

Co-expressed genes (300):
GNG10, ATP6AP2, VAMP7, CMPK1, DEGS1, ACTR2, TOR1A, KDELR2, SLC35B3, AP3S1, C5orf15, SLC71A2, SFT2D1, OAT, SELENOF, UBLCP1, IKBIP, AIDA, YWHAB, SGPP1, VPS26A, FKBP14, RP2, NUS1, TGOLN2,
ARF4, ERLIN1, PSAT1, GNG12, ZMPSTE24, CMTM6, EVA1A, GOLT1B, CAP1, FAM3C, MTHFD1L, CDK2AP1, KDELR3, S100A11, PIGK, TMEM43, ZFP69B, TMED9, MYL12B, PDIA5, CDC50A, GAR1, COMMD8, MINPP1, TMEM50A,
ARPC5, LZTFL1, TBPL1, DCTD, CTBS, SSR1, RSU1, MTPN, SEC61A1, EMC7, SEC63, ATP1B3, TRAM1, TXNDC12, CDR2, REXO2, GLT8D1, DAP, GALNT10, RNPEP, MESD, OSTM1, FKBP1A, NIPA2, ADSS2,
DNASE2, RAD18, UBE2A, VAMP3, ERLEC1, SEC24D, GARS1, RHOA, STT3A, CALU, MYDGF, TRAM2, C2orf66, ALDH1L2, GNPNAT1, PRDX4, SIGMAR1, TWF1, PGRMC2, C11orf24, DPY19L1, GLIPR1, ENOPH1, TAGLN2, EDIL3,
ARF6, ELOVL1, PDIA3, CERCAM, TCTA, METTL4, DYNLT3, ARPC2, ARL2BP, DPM2, NME1, YIPF5, SH3BGRL, TMEM237, EXTL2, SEC61B, LPCAT2, GANAB, IFNAR1, ZFP69, PARVA, SLC39A6, CNIH1, ERP44, LRRC59,
NAT1, EIF5A2, SMAGP, SNX7, MATN3, EXT2, MTMR2, FN1, SPOCK1, PIGW, UBE2Z, SERPINB8, SEC23B, RAB5C, TMEM230, QSOX2, MANEA, JRKL, SLC35A2, CIB1, ZDHHC6, TLCD1, STX12, PNMA2, STX2,
EDEM1, POGLUT3, VKORC1, PKD2, ITGB1, GTF2H3, GNB1, TMED10, ADPGK, TLCD3A, ELOVL5, ACTL6A, TMX3, NIP7, GMPPA, NTM, POGLUT2, SPA17, BZW1, RCN2, APRT, SH3BGRL3, COL1A2, CD99, MICB,
SRP72, LRP12, TMEM87B, JKAMP, TNFRSF10D, TPM4, TM2D2, AP1S1, TPD52L2, CHST14, UBP1, PSMG1, GMCL1, B4GALT1, PIGM, NSF, LOXL2, CMKLR2, ERG28, SLC25A43, RP11-115L11.1, MCTS2, ELF4, LIPA, CTPS1,
PRELID1, RPN2, APMAP, RALB, SGMS2, SPARC, MSN, CETN2, MBTPS2, ARPC4, PRPS2, PRAF2, TOR1B, KCTD5, SEPTIN2, ALDH18A1, GORASP2, ULBP2, TAX1BP3, PRRC1, RABIF, IMPDH1, TMEM267, MARVELD1, RPE,
PXDN, LOX, FSTL1, RAP1B, IGFBP7, UCHL1, OSTC, SUMO1, CNRIP1, AP2S1, SERPINE2, TMEM254, SEPTIN10, TCEA1, ACLY, LOXL1, PCNP, CKAP4, FXYD5, BST1, TUBA1C, TMEM248, DDOST, IFT52, TMEM214,
S100A16, ACOT7, CDK5, ALG2, CHD1L, POFUT1, P3H3, FAF2, HM13, TFG, OSMR, SPTLC1, CFAP119, SERP1, CCNYL1, MEA1, ERI1, TSLIG3A, GFUS, MANBAL, GPR176, SFXN3, PCK2, PMM1, PLBD2,
ITGB5, TM9SF1, SEPTIN11, F2R, SMIM10, ZWILCH, SNX6, PFN1, TMEM263, KYAT3, ZSCAN12P1, EIF2S2, LAPTM4A, LEPROT, S100A3, SLC66A3, GSKIP, DIMT1, EMP3, DNAJC8, DCLRE1B, SNAP23, SRSF9, ARF3, PLP2

Transcription factor: YY2 (YY2 transcription factor)
